# male meiosis I

Organism: Homo sapiens
Source: miEAA, miRPathDB GO Biological process mature

microRNAs (1):
hsa-miR-5003-5p
